Organism: Homo sapiens
Source: Harmonizome dataset COSMIC Cell Line Gene Mutation Profiles
Set type: cell line
Association: gene-cell line associations by mutation of gene in cell line
Measurement: gene mutation by data aggregation

Genes (611):
SP140L ADAMTS16 BRD10 RHAG DGAT1 TRIM51 ADCY8 DNAH5 MORC1 KCNAB3 WNT2 FSCN3 WWTR1 NEB RB1 ZFHX4 CRTC1 ARFGAP1 ANKRD20A1 DMXL1 LAMA5 APIP PLCH1 LAMP1 TMEM174
MYO7B TAF4B ANAPC5 TLL1 UAP1 DENND1C MDN1 ZNF721 METTL27 MFSD1 TRAF2 DEFB125 ST8SIA3 TRIM55 PALD1 NRXN2 ABCC5 RNF135 BNC2 MYO3A CLRN2 DYTN TRPV1 USP34 MCF2
RPL36A NPY1R MUC16 TTLL10 THSD7B LRRC75A ANP32CP GPRASP2 POLL PLXNA1 JAK2 FFAR2 BTBD17 RGPD3 LZTS1 GPRC6A KIF18A CSNK1G1 CHEK2 KMT2D DYSF PRSS45P EPB41L5 SYTL3 OR5L2
STON1 CORO2A AACS TMEM82 SCN1A OR5D14 HERC5 WDR37 SCUBE3 MYOM2 KRT37 ZNF112 CETN1 COL25A1 ZNF773 BMP1 TPH2 NUDT5 CNOT12 CYBRD1 PCDHA7 ALDH1L2 ADCY5 CEP76 AARS1
BIN2 ARAP2 RNF17 ITGAD LRP2 NLRP2 RSRC1 MAK ZDHHC16 HES6 ALDH1L1 SOX30 CALML3 TSNARE1 YLPM1 MUC5B USP9Y KCNJ3 SCP2 LUM LOXL2 AHNAK2 FNDC8 TGFBR3 MEGF6
EDEM3 CLEC14A VAV2 KIAA1210 FAAH HPDL FDXACB1 TRAF7 SEC24D XAB2 MYPN TES TP53 PDPR TATDN2 CACNG5 OR6C74 PRG4 UNC80 SNRNP48 OBI1 CR1 POLR2B EPHA1 USP49
VWA3B ATP6V0A2 MYH1 DCHS2 MTMR4 MGAT1 FOCAD PCDHGA12 MIOX E2F7 LATS2 GOLGB1 PRPSAP1 GML LAMP3 CEP97 KIF3C SYNE1 ATP8A1 PFN2 MGAM LDLRAD1 SCN4A EIF1AX UBD
TAS2R7 SLCO2B1 ZNF318 PHACTR2 SYCP2 DNMT1 ZDHHC11B ANKRD30B UBXN1 LMAN2L MUC5AC CERS1 TDRD5 OR5M8 MAS1 PAK2 HOXA5 TAOK1 HYDIN HGF KCNT2 YWHAE THAP9 SFRP5 DSC3
CTTN MTUS2 TNR ZBTB39 FLG USP7 ZNF345 SCAMP4 TAB2 ZNF438 HDAC10 RICTOR ATP6V1B1 USP14 ANK2 PGBD2 PLEK MED12 LARP1B SKI COL11A1 ADAMTS15 REXO1 RABGAP1L PXDNL
UBE2SP2 WDR74 ACAN CEP290 AHRR NMI CBX4 HGSNAT NUP133 SLC30A10 POGZ APBB1IP SHANK2-AS3 MAGEB6 STAG3 FGD5 MTERF1 CCDC63 SPTBN2 CAMK2A PCDH11X CFHR2 TDRKH RAD9A SCN2A
TMEM200A TTN NPR1 STON1-GTF2A1L OR2AJ1 ATF2 PRKAG1 SPTBN5 UBIAD1 PPM1A DOCK6 KDM4A GLTP COL5A1 COL1A2 LAMA2 KCNK9 DTX3L PYHIN1 CSHL1 H2AC17 THPO SYCP2L CDCP2 RYR2
COL24A1 PFKL TTLL13 XK MUM1 MMP28 YEATS2 RTN4 EYS OR6T1 BBS12 CD1B ZNF91 SPATA19 TRIM27 LIMK2 SEL1L2 KIF5A HHIPL2 FCGR2A HLX POLG TCF7L2 PRKCH KCNH2
PILRA CARD17P PLEKHG3 CD276 ZFP42 PKD1L2 HTR3C SERPINA3 PLAA CRIM1 CPPED1 KHDRBS2 TPRG1L KEL AGMO SVIL COL20A1 IGF1R DNAH7 WRN CEP72 PLCXD3 UBE3D HSPA8 LTBP4
ANGPTL7 RHCE MASP1 EPHX2 TENT4B BSN AMDHD2 OR52N4 FAM163B LTBP2 DYNC1LI1 MICAL2 LIG3 EPC1 RIF1 GPI KCNK10 SPATA17 HDC CCDC15 RGPD1 DNAH17 CX3CL1 DYRK1B KCNH8
PRKCD DHX15 EXOC6 LARS2 TNFRSF4 MYO7A TRIM56 CHRM3 UROC1 PIK3C2B JUP RPS5 TRPC5 KRT6A SPTA1 TPO NOX5 MYLK4 CBLL1 WFIKKN2 ACTR2 NOMO3 KCNQ5 MGAT5B HNRNPA2B1
SCN3A CSMD3 TRDN CSDE1 SLITRK2 APLF CDON TXNIP UNC5CL TOGARAM2 KMT2C ECEL1 GALNT17 DCAF10 ABL2 POTEA MRGPRX3 OR9G1 COL12A1 KLRB1 SYNE3 SKOR2 COL3A1 OTUD4P1 CNTN3
WDSUB1 TRIM50 ABCA9 PAX3 ZC3H3 NPHP4 ZNF880 TRIM68 GLIS1 AP3D1 ITGA8 IQCJ-SCHIP1 LRRK2 CLASP1 ITPKB SYT9 GNAT3 USP16 NSUN3 STAT1 ESR1 OR2G6 OR11G2 PHKB ELOB
OPA1 SPPL2C TTC24 BRWD1 ARFGEF1 FUT9 EP400 PPP1R26 JAG2 MAPKAPK3 WTIP SLC71A1 ANK1 GRID2IP DCC SCHIP1 EMILIN1 FAM135B TONSL SGCB RELN NPAS3 NLRP3 SLC17A9 RNASE8
PTCD3 SUMF2 FBXW2 TDO2 MYO1A CPQ TSLIG3B PSG1 GLI1 NLGN4X GLUL LRRC63 PCLO ZNF503 ANKRD36 HNRNPC CNTNAP5 LHX9 OTOG SIX1 PABPC1L NAP1L4 ZNG1A LRRIQ3 SEL1L3
CACNA1S PHOX2B OR10Z1 UPF3B OR13C4 PDPN LRRC24 PKP4 STAT5A CFB MACF1 TRIP12 CFAP58 CACNB2 FRG1BP HIGD1B CACNA1B DYNC1I1 CMTR1 IGF2BP1 TNXB SLC12A5 RIMBP2 NACA MARCHF11
TAS1R2 TDRD9 PTEN SMYD2 PLD5 SSTR1 ADAMTSL1 GRID2 BCL9L LRP1B MKI67 DNAH2 WDR86 SEMA4C BTBD8 PAG1 SPIRE1 ZNF184 PLP1 PGLYRP3 ALS2 PURB XDH KCNN3 ZNF341
IL36R TMED3 TDRD1 TANC1 PIWIL1 CHI3L1 SLC9A9 KIAA0319 USF3 SPTAN1 TRMT10B SLC5A4 MMUT SEC63 BLID SEMG1 RBM4 HEG1 SETDB1 LRRTM3 TNK2 DNAH8 RXYLT1 NAALADL1 PIGM
GOLGA8F MUC4 PPARG ARID5B NLRP4 IGHV1OR21-1 ZFYVE26 DLEU1 MYBPC1 ZNF827 CRTAM SLC4A4 GDPD3 SF3A1 RAI1 SHISA5 CCDC6 PTGDS IQSEC1 ITGA9 PPIP5K2 FLT1 CHD8 PPIL1 PTGER3
CCT7 LPCAT3 ZHX1 NUP98 GPR162 ZMYM2 TENT4A FAM234A BCLAF1 CDH10 CLEC18B IGSF21 HOMER1 ZNF365 DHX8 ABI3BP HTT VWCE NCKAP1L HABP2 TCF7L1 MTO1 FHL2 VIPR2 AMY2A
ELAPOR1 ZEB1 DPP10 WDR82 NSD3 ZBTB35 CSMD1 TMEM87B PTPN23 PPFIBP2 GRK1

Gene set: NCI-H196
Small cell lung cancer cell line. (BRENDA Tissue and Enzyme Source Ontology, BTO_0003027)
